# Falls

Organism: Homo sapiens
Source: Human Phenotype Ontology gene annotations

Genes with this phenotype in their diseases (58):
- ACBD5 (acyl-CoA binding domain containing 5): retinal dystrophy with leukodystrophy (OMIM:618863, 1/1)
- ACTA1 (actin alpha 1, skeletal muscle): Severe congenital nemaline myopathy (ORPHA:171430, occasional)
- ALDH18A1 (aldehyde dehydrogenase 18 family member A1): Autosomal dominant spastic paraplegia type 9A (ORPHA:447753, occasional)
- ARHGAP19 (Rho GTPase activating protein 19): Charcot-Marie-Tooth disease type 2KK (OMIM:621466, 4/4)
- ATP13A2 (ATPase cation transporting 13A2): autosomal recessive spastic paraplegia type 78 (OMIM:617225, 1/1)
- ATP6AP2 (ATPase H+ transporting accessory protein 2): intellectual developmental disorder, X-linked, syndromic, Hedera type (OMIM:300423, 1/2)
- CACNA1A (calcium voltage-gated channel subunit alpha1 A): Lennox-Gastaut syndrome (ORPHA:2382, frequent)
- CERS1 (ceramide synthase 1): progressive myoclonic epilepsy type 8 (OMIM:616230, 1/1)
- CHD2 (chromodomain helicase DNA binding protein 2): Lennox-Gastaut syndrome (ORPHA:2382, frequent)
- CUX2 (cut like homeobox 2): Lennox-Gastaut syndrome (ORPHA:2382, frequent)
- DAB1 (DAB adaptor protein 1): Spinocerebellar ataxia type 37 (ORPHA:363710, very frequent)
- DMD (dystrophin): Becker muscular dystrophy (ORPHA:98895, frequent)
- DNA2 (DNA replication helicase/nuclease 2): mitochondrial DNA deletion syndrome with progressive myopathy (OMIM:615156, 1/4)
- DNM1 (dynamin 1): Lennox-Gastaut syndrome (ORPHA:2382, frequent)
- DOT1L (DOT1 like histone lysine methyltransferase): Nil-Deshwar neurodevelopmental syndrome (OMIM:621265, 1/1)
- FA2H (fatty acid 2-hydroxylase): Fatty acid hydroxylase-associated neurodegeneration (ORPHA:329308, very frequent)
- FDXR (ferredoxin reductase): multiple mitochondrial dysfunctions syndrome 9B (OMIM:620887, 2/2)
- FXN (frataxin): Friedreich ataxia (ORPHA:95, frequent)
- GABRB3 (gamma-aminobutyric acid type A receptor subunit beta3): Lennox-Gastaut syndrome (ORPHA:2382, frequent)
- GAN (gigaxonin): Giant axonal neuropathy (ORPHA:643, occasional)
- GNB2 (G protein subunit beta 2): neurodevelopmental disorder with hypotonia and dysmorphic facies (OMIM:619503, 1/12)
- GTF2H4 (general transcription factor IIH subunit 4): (OMIM:621435, 1/1)
- HSPB8 (heat shock protein family B (small) member 8): myopathy, myofibrillar, 13, with rimmed vacuoles (OMIM:621078, 1/1)
- JKAMP (JNK1/MAPK8 associated membrane protein): neurodevelopmental disorder with seizures and impaired intellectual and language development (OMIM:621533, 1/1)
- KLHL40 (kelch like family member 40): Severe congenital nemaline myopathy (ORPHA:171430, occasional)
- KLHL41 (kelch like family member 41): Severe congenital nemaline myopathy (ORPHA:171430, occasional)
- LMOD3 (leiomodin 3): Severe congenital nemaline myopathy (ORPHA:171430, occasional)
- LRAT (lecithin retinol acyltransferase): Leber congenital amaurosis 14 (OMIM:613341)
- MAL (mal, T cell differentiation protein (MAL blood group)): leukodystrophy, hypomyelinating, 28 (OMIM:620978, 2/2)
- MAPK10 (mitogen-activated protein kinase 10): Lennox-Gastaut syndrome (ORPHA:2382, frequent)
- MAPT (microtubule associated protein tau): supranuclear palsy, progressive, 1 (OMIM:601104, 1/1); Progressive supranuclear palsy-pure akinesia with gait freezing syndrome (ORPHA:240094, occasional); Progressive supranuclear palsy-predominant parkinsonism syndrome (ORPHA:240085, frequent); 2 more
- MYH7 (myosin heavy chain 7): myopathy, myosin storage, autosomal dominant (OMIM:608358, 1/4)
- NDUFS8 (NADH:ubiquinone oxidoreductase core subunit S8): mitochondrial complex I deficiency, nuclear type 2 (OMIM:618222, 1/1)
- NEB (nebulin): Severe congenital nemaline myopathy (ORPHA:171430, occasional)
- NEFL (neurofilament light chain): Charcot-Marie-Tooth disease dominant intermediate G (OMIM:617882, 1/6)
- NKX2-1 (NK2 homeobox 1): Brain-lung-thyroid syndrome (ORPHA:209905, very rare)
- OGDH (oxoglutarate dehydrogenase): oxoglutaricaciduria (OMIM:203740, 1/2)
- ORAI1 (ORAI calcium release-activated calcium modulator 1): myopathy, tubular aggregate, 2 (OMIM:615883)
- PDE2A (phosphodiesterase 2A): intellectual developmental disorder with paroxysmal dyskinesia or seizures (OMIM:619150, 2/4)
- POPDC3 (popeye domain cAMP effector 3): muscular dystrophy, limb-girdle, autosomal recessive 26 (OMIM:618848)
- PRKAR1B (protein kinase cAMP-dependent type I regulatory subunit beta): PRKAR1B-related neurodegenerative dementia with intermediate filaments (ORPHA:412066, frequent)
- PTS (6-pyruvoyltetrahydropterin synthase): 6-pyruvoyl-tetrahydropterin synthase deficiency (ORPHA:13, occasional)
- RAB32 (RAB32, member RAS oncogene family): Parkinson disease 26, autosomal dominant, susceptibility to (OMIM:620923, 5/5)
- RAPSN (receptor associated protein of the synapse): congenital myasthenic syndrome 11 (OMIM:616326, 2/4)
- RFC4 (replication factor C subunit 4): Morimoto-Ryu-Malicdan neuromuscular syndrome (OMIM:621010, 2/2)
- RNU2-2 (RNA, U2 small nuclear 2): developmental and epileptic encephalopathy 119 (OMIM:621304, 1/1)
- RTN2 (reticulon 2): hereditary spastic paraplegia 12 (OMIM:604805, 2/2)
- SACS (sacsin molecular chaperone): Charlevoix-Saguenay spastic ataxia (OMIM:270550)
- SCN1A (sodium voltage-gated channel alpha subunit 1): Lennox-Gastaut syndrome (ORPHA:2382, frequent)
- SDHB (succinate dehydrogenase complex iron sulfur subunit B): mitochondrial complex 2 deficiency, nuclear type 4 (OMIM:619224, 1/1)
- SEL1L (SEL1L adaptor subunit of SYVN1 ubiquitin ligase): progressive ataxia absent speech neurodevelopmental disorder with poor growth and dysmorphic facies (OMIM:621067, 2/2)
- SET (SET nuclear proto-oncogene): intellectual developmental disorder, autosomal dominant 58 (OMIM:618106, 1/5)
- SLC25A21 (solute carrier family 25 member 21): mitochondrial DNA depletion syndrome 18 (OMIM:618811, 1/1)
- SPTBN1 (spectrin beta, non-erythrocytic 1): developmental delay, impaired speech, and behavioral abnormalities (OMIM:619475, 6/29)
- TPM2 (tropomyosin 2): congenital myopathy 23 (OMIM:609285, 1/8)
- TTN (titin): Hereditary myopathy with early respiratory failure (ORPHA:178464, very rare)
- VPS13A (vacuolar protein sorting 13 homolog A): Choreoacanthocytosis (ORPHA:2388, frequent)
- VPS13C (vacuolar protein sorting 13 homolog C): autosomal recessive early-onset Parkinson disease 23 (OMIM:616840, 2/3)

Genes in whose patients this phenotype was looked for and not seen (1):
- RNU4-2 (RNA, U4 small nuclear 2): neurodevelopmental disorder with hypotonia, brain anomalies, distinctive facies, and absent language (OMIM:620851, 0/49)

Identifier: HP:0002527
Parent terms: is a Gait disturbance
